ZBED4 (zinc finger BED-type containing 4)
Homo sapiens, TFLink, small- and large-scale evidence

Targets (271):
AAGAB, ABHD11, ACAA1, ADAM15, ANKIB1, AP4M1, ARID4B, ARL3, ARPC5L, ATG101, ATM, BAG4, BRD8, BRF1, BRI3, BUD31, C12orf76, C1orf159, C2CD5, C2orf15, C3orf38, CAAP1, CALCOCO1, CANX, CAPS2,
CC2D1B, CCDC137, CCNH, CDC25C, CDCA3, CENPS, CENPS-CORT, CEP104, CGGBP1, CHD2, CIAO3, CLDN3, CLHC1, CLK1, CMBL, CNOT9, COG3, CPAP, CRB3, CRY1, CYSTM1, DCAF11, DCAF17, DCAF8, DCP2,
DDR1, DDX39B, DDX41, DFFB, DGCR8, DGKA, DHDDS, DHPS, DIMT1, DNAAF19, DNAJC14, DNAJC19, DXO, EFTUD2, EIF1, EIF4B, ELP3, EMP1, ETS2, FAABTP, FAM114A2, FAM187A, FAM219B, FAM220A, FAM53C,
FER, FGFR1OP2, GALE, GANC, GDF9, GEMIN5, GET4, GGPS1, GLIPR1L2, GPBP1, GRK6, GSPT1, H2AC11, H2BC11, HARS1, HARS2, HEATR5A, HERC3, HIGD2A, HNRNPA1, HOMEZ, IDE, IER3, IFT122, INTS13,
IPO11, IQCH, IRF6, ITGB1, KCTD10, KIF20A, KIZ, KPTN, KRIT1, KRT8, KXD1, LIPT2, LPIN3, LRFN4, LRRC46, LSM1, LTBR, MAN1B1, MARS1, MBD4, MCM7, MDM2, METTL8, MFAP3, MFN2,
MFSD11, MINDY1, MKLN1, MLEC, MLH3, MND1, MNS1, MORN1, MRPS16, MRPS27, NABP1, NACA, NANP, NASP, NCBP2, NCBP2AS2, NCOR1, NDC1, NDUFA12, NDUFAB1, NDUFAF6, NELFA, NGRN, NIF3L1, NOP16,
NPAT, NRL, NUP155, NUP42, NUSAP1, OCLN, OIP5, OXLD1, PARP6, PARS2, PCGF1, PDAP1, PDE7A, PHF14, PI4KB, PIGB, PIGBOS1, PIGO, PLAUR, PLK2, PNPO, POLD2, POLD3, POLG, POLR1E,
PPA1, PPIL3, PPP1R18, PPP2CA, PSEN1, PSMA5, PSMC2, PTRH2, PWWP2A, PYURF, RAB11FIP1, RAB27A, RAB4B, RAD51, RBBP4, RBM14, RBM45, RBM6, RER1, RHOA, RIMOC1, RMC1, RNF135, RPL35, RPLP1,
RPP38, RPS17, RPS19BP1, RPS27A, S100A16, SEC61G, SESN3, SF3B1, SFXN2, SH2D4A, SH3RF2, SHB, SHISA5, SHROOM3, SLC11A2, SLC16A13, SMDT1, SNAP23, SNRPA1, SPC24, SPRED2, SRSF10, SRSF2, STAM2, STK11IP,
STXBP1, TAPBPL, TATDN1, TBC1D15, TBCE, TCTA, TDG, TECPR1, TEX9, TM2D1, TMEM139, TMEM52, TMEM87A, TRIM52, TRMT61B, TSACC, TSGA10, TSLIG1, TSPAN1, TSPAN13, TTBK2, TTLL13, TUFT1, UBE2S, UBE3B,
UPP1, UQCC1, UQCRQ, USP37, USP5, UTP11, VMP1, VPS26C, VPS50, WASF2, WBP2, WDR55, WHR1, YARS2, YPEL5, ZKSCAN5, ZNF384, ZNF57, ZNF687, ZNF709, ZW10
